Long nose
Homo sapiens, Human Phenotype Ontology gene annotations

Distance from nasion to subnasale more than two standard deviations above the mean, or alternatively, an apparently increased length from the nasal root to the nasal base.

Identifier: HP:0003189
Synonyms: Elongated nose; Increased height of nose; Increased length of nose; Increased nasal height; Increased nasal length; Nasal elongation
Parent terms: is a Abnormal nasal morphology

Genes with this phenotype in their diseases (46):
- INPP4A (inositol polyphosphate-4-phosphatase type I A): neurodevelopmental disorder with growth impairment, quadriparesis, and poor or absent speech (OMIM:621354, 1/1)
- ACTB (actin beta): Baraitser-Winter cerebrofrontofacial syndrome (ORPHA:2995, frequent)
- NEXMIF (neurite extension and migration factor): X-linked intellectual disability, Cantagrel type (OMIM:300912, 2/2)
- RECQL4 (RecQ like helicase 4): Rothmund-Thomson syndrome type 2 (ORPHA:221016, occasional)
- GJA1 (gap junction protein alpha 1): oculodentodigital dysplasia, autosomal recessive (OMIM:257850)
- PAN2 (poly(A) specific ribonuclease subunit PAN2): developmental delay with variable cardiac and renal congenital anomalies and dysmorphic facies (OMIM:621384, 1/5)
- NOTCH2 (notch receptor 2): Alagille syndrome due to a NOTCH2 point mutation (OMIM:610205)
- NOG (noggin): Stapes Ankylosis with Broad Thumbs and Toes (OMIM:184460, frequent)
- NDC1 (NDC1 transmembrane nucleoporin): neurodevelopmental disorder with achalasia, polyneuropathy, and alacrima (OMIM:621328, 2/4)
- ACTG1 (actin gamma 1): Baraitser-Winter cerebrofrontofacial syndrome (ORPHA:2995, frequent)
- NBN (nibrin): Nijmegen breakage syndrome (OMIM:251260)
- TWIST1 (twist family bHLH transcription factor 1): Saethre-Chotzen syndrome (OMIM:101400); Robinow-Sorauf syndrome (OMIM:180750)
- FRA10AC1 (FRA10A associated CGG repeat 1): neurodevelopmental disorder with growth retardation, dysmorphic facies, and corpus callosum abnormalities (OMIM:620113, 2/5)
- SOX18 (SRY-box transcription factor 18): hypotrichosis-lymphedema-telangiectasia-renal defect syndrome (OMIM:137940)
- AP4E1 (adaptor related protein complex 4 subunit epsilon 1): hereditary spastic paraplegia 51 (OMIM:613744)
- ZFX (zinc finger protein X-linked): intellectual developmental disorder, X-linked, syndromic 37 (OMIM:301118, 1/18)
- FGFR2 (fibroblast growth factor receptor 2): Saethre-Chotzen syndrome (OMIM:101400)
- EXTL3 (exostosin like glycosyltransferase 3): Skeletal dysplasia-T-cell immunodeficiency-developmental delay syndrome (ORPHA:508533, occasional)
- SATB2 (SATB homeobox 2): chromosome 2q32-q33 deletion syndrome (OMIM:612313)
- SETD2 (SET domain containing 2, histone lysine methyltransferase): Luscan-Lumish syndrome (OMIM:616831)
- PIEZO2 (piezo type mechanosensitive ion channel component 2): arthrogryposis, distal, with impaired proprioception and touch (OMIM:617146)
- SCUBE3 (signal peptide, CUB domain and EGF like domain containing 3): short stature, facial dysmorphism, and skeletal anomalies with or without cardiac anomalies 2 (OMIM:619184, 13/15)
- POLE (DNA polymerase epsilon, catalytic subunit): intrauterine growth retardation, metaphyseal dysplasia, adrenal hypoplasia congenita, genital anomalies, and immunodeficiency (OMIM:618336, 1/15)
- KAT6B (lysine acetyltransferase 6B): Blepharophimosis-intellectual disability syndrome, SBBYS type (ORPHA:3047, very frequent)
- ZBTB18 (zinc finger and BTB domain containing 18): intellectual developmental disorder, autosomal dominant 22 (OMIM:612337, 1/1)
- SOX11 (SRY-box transcription factor 11): intellectual developmental disorder with microcephaly and with or without ocular malformations or hypogonadotropic hypogonadism (OMIM:615866, 1/2)
- XRCC4 (X-ray repair cross complementing 4): short stature, microcephaly, and endocrine dysfunction (OMIM:616541)
- TAF4 (TATA-box binding protein associated factor 4): intellectual developmental disorder, autosomal dominant 73 (OMIM:620450, 2/2)
- RNU4ATAC (RNA, U4atac small nuclear): Microcephalic osteodysplastic primordial dwarfism types I and III (ORPHA:2636, very frequent)
- ZMYM2 (zinc finger MYM-type containing 2): neurodevelopmental-craniofacial syndrome with variable renal and cardiac abnormalities (OMIM:619522, 1/19)
- ABL1 (ABL proto-oncogene 1, non-receptor tyrosine kinase): congenital heart defects and skeletal malformations syndrome (OMIM:617602)
- PIGU (phosphatidylinositol glycan anchor biosynthesis class U): glycosylphosphatidylinositol biosynthesis defect 21 (OMIM:618590, 1/5)
- TRPM3 (transient receptor potential cation channel subfamily M member 3): neurodevelopmental disorder with hypotonia, dysmorphic facies, and skeletal anomalies, with or without seizures (OMIM:620224, 1/7)
- JAG1 (jagged canonical Notch ligand 1): Alagille syndrome due to a JAG1 point mutation (OMIM:118450, 1/1)
- MED12 (mediator complex subunit 12): intellectual developmental disorder, X-linked, syndromic, Lujan-Fryns type (OMIM:309520)
- AP1S2 (adaptor related protein complex 1 subunit sigma 2): X-linked intellectual disability-hypotonia-facial dysmorphism-aggressive behavior syndrome (ORPHA:85329, very frequent)
- SLC9A6 (solute carrier family 9 member A6): Christianson syndrome (OMIM:300243)
- GINS3 (GINS complex subunit 3): Meier-Gorlin syndrome 9 (OMIM:621512, 1/1)
- PIGS (phosphatidylinositol glycan anchor biosynthesis class S): glycosylphosphatidylinositol biosynthesis defect 18 (OMIM:618143, 1/6)
- ASXL3 (ASXL transcriptional regulator 3): Bainbridge-Ropers syndrome (ORPHA:352577, occasional)
- GABRA3 (gamma-aminobutyric acid type A receptor subunit alpha3): epilepsy, X-linked 2, with or without impaired intellectual development and dysmorphic features (OMIM:301091, 1/15)
- THOC6 (THO complex subunit 6): THOC6-related developmental delay-microcephaly-facial dysmorphism syndrome (ORPHA:363444, very frequent); THOC6-related developmental delay-microcephaly-facial dysmorphism syndrome (OMIM:613680, 4/4)
- AFG2A (AAA ATPase AFG2A): Microcephaly-intellectual disability-sensorineural hearing loss-epilepsy-abnormal muscle tone syndrome (ORPHA:457351, occasional)
- OPHN1 (oligophrenin 1): intellectual developmental disorder, X-linked, syndromic, Billuart type (OMIM:300486)
- SMG9 (SMG9 nonsense mediated mRNA decay factor): NEURODEVELOPMENTAL DISORDER WITH INTENTION TREMOR, PYRAMIDAL SIGNS, DYSPRAXIA, AND OCULAR ANOMALIES (OMIM:619995, 2/5)
- SRCAP (Snf2 related CREBBP activator protein): Floating-Harbor syndrome (ORPHA:2044, occasional)

Genes in whose patients this phenotype was looked for and not seen (2):
- FRYL (FRY like transcription coactivator): Pan-Chung-Bellen syndrome (OMIM:621049, 0/14)
- PTPMT1 (protein tyrosine phosphatase mitochondrial 1): neurodevelopmental disorder with ataxia and brain abnormalities (OMIM:621199, 0/6)
